wobble position ribose methylation
Canis lupus familiaris, Gene Ontology annotations

The process in which the ribose base of the nucleotide at position 34 in the anticodon of a tRNA is post-transcriptionally methylated at the 2'O position.

Identifier: GO:0002130
Parent terms: is a tRNA nucleoside ribose methylation
Aspect: biological process
Evidence codes: IBA biological aspect of ancestor; IEA electronic annotation

Genes annotated directly (2):
- FTSJ1 (FtsJ RNA 2'-O-methyltransferase 1): involved in, IBA
- WDR6 (WD repeat domain 6): involved in, IEA
